PMC9795334-mmc3.xlsx-Sheet1-HSC 16Hr Serum DOWN
Homo sapiens, Enrichr library Rummagene signatures

Study: PMC9795334
Set type: gene sets mined from supplementary tables of open-access papers
Resource: https://rummagene.com/

Labelled down (244):
CAMK2A, NR3C1, KYAT1, MDGA1, HHAT, SERPINF1, CCNL1, ART4, TCEAL1, ATF3, CLIP3, SPRY1, RGS9, FUCA2, IGF1, ENHO, SELENOP, DUSP1, SULT1A4, BTG1, AP4E1, FLRT3, TNFAIP3, GRM4, REC8,
VEGFA, CCNT1, DDAH2, ADAP2, PBXIP1, TREML1, RXYLT1, GHR, SULT1A2, RORA, TMEM191B, SRGAP3, SLC8A1, TET1, CLEC10A, FAM110A, TPM3, CLEC1A, CASZ1, ADAMTS1, JUNB, GPRASP2, CBLB, TPTEP2-CSNK1E, MTSS2,
DPH3, TOM1L2, LTBP3, KDM5B, CSRNP1, NEIL2, RAB3A, RDM1, GALT, PEX11G, FRAT1, PPP1R15A, CHD2, SAT1, ARMCX1, PIK3IP1, STK17B, DUSP4, CATSPERD, DUSP10, ZFP36, HOXB5, LENG8, CD69, NFKBIZ,
HSPB1, GDF15, TLE2, HOXA5, PPP3CC, NR4A1, MAP1LC3A, ZFP30, SACK1E, MAFF, HIF3A, E2F5, AUH, ULK1, JMJD1C, PDK4, PDHB, TUFT1, SULT1A1, POLG2, IGF2R, NR4A2, FZD5, CYP26B1, APOE,
CTSF, ANKRD50, EYA2, DNAJB9, KDM7A, VAMP4, PGM3, RNASE6, CDKN1B, IRF6, DCX, CALCOCO1, KAZALD1, EFCC1, SOCS3, TOB1, MED29, JUN, PRMT2, FOSL2, ST8SIA2, COQ8A, RHOB, CRISPLD1, GFI1,
SNX29, ATOSA, CYSLTR2, H2AZ2, CCL4, DDIT4, TAF7, SELENBP1, TSC22D3, FAM89A, MYOM1, KLF6, PDE4B, JUND, ABHD15, GAB1, EFR3A, TIMM10B, RIN3, PLEKHO2, APH1B, PER1, BNIP3L, IGSF10, PGF,
DUSP2, RAB40C, HSPA2, TIPARP, ZC3H12A, SIK1, DTX3, GRIK5, TRIM47, FAM181B, HES1, GPRC5B, YPEL5, PRTN3, RGS1, ARMCX5-GPRASP2, NRXN1, IER2, CBY1, RCSD1, CASTOR3P, EPC1, KLF2, CCM2L, FHIP1B,
DAB2IP, ALDH6A1, RIPPLY3, BGN, CCL4L1, CASTOR2, TMEM191C, YPEL3, PINK1, SULT1A3, PPP1R10, AUTS2, HOXA6, SLC9A7, NQO2, GNA13, WDR11, ALDOC, MYOM2, MAML3, CSNK1E, ZFP36L1, PMEL, SPTY2D1, BCL6,
H1-2, IER3, OLAH, TMEM184A, MAP2K6, EGR1, ATP2B4, PRR15, PIGV, S1PR1, AMACR, FRAT2, SYT11, PLK2, INSL5, DPH3P1, PPFIBP2, SLC18A2, NFKBIA, SNX29P2, GADD45A, CCL4L2, GADD45G, PYGL, DENND1C,
PDZK1IP1, PAFAH2, RGCC, RSRC2, IRF2BPL, ZCCHC24, IQCK, RGS2, GSAP, PNRC1, FOSB, GNAS, FMO5, ATG10, KLF12, GMFG, FBXO10, SMIM24, RAD9B
